BI-7273
Homo sapiens, Probes & Drugs

Targets (12):
- ACVR1 (activin A receptor type 1): biochemical pActivity 5.29
- ATAD2B (ATPase family AAA domain containing 2B): biochemical pActivity 6.0
- BAZ2B (bromodomain adjacent to zinc finger domain 2B): biochemical pActivity 6.0
- BPTF (bromodomain PHD finger transcription factor): biochemical pActivity 7.0
- BRD7 (bromodomain containing 7): biochemical pActivity 6.93; cellular pActivity 5.92
- BRD9 (bromodomain containing 9): inhibitor; biochemical pActivity 7.72; cellular pActivity 7.72
- BRPF1 (bromodomain and PHD finger containing 1): biochemical pActivity 7.0
- CECR2 (CECR2 histone acetyl-lysine reader): biochemical pActivity 9.0; cellular pActivity 7.4
- CREBBP (CREB binding lysine acetyltransferase): biochemical pActivity 6.0
- TAF1 (TATA-box binding protein associated factor 1): biochemical pActivity 7.0
- TAF1L (TATA-box binding protein associated factor 1 like): biochemical pActivity 6.0
- TGFBR1 (transforming growth factor beta receptor 1): biochemical pActivity 5.42
